GOCC_SPECTRIN_ASSOCIATED_CYTOSKELETON
Homo sapiens, MSigDB 2026.2.Hs, GO cellular component

spectrin-associated cytoskeleton

Exact source: GO:0014731

Members (13):
ADD1, ADD2, ADD3, ANK1, ANK3, DMTN, EPB41, RHBG, SPTA1, SPTB, SPTBN1, SPTBN2, SPTBN4
